microRNA set: eukaryotic translation initiation factor 3 complex eIF3m
Species: Homo sapiens
Database: miEAA, miRPathDB GO Cellular component mature

microRNAs (3):
hsa-miR-615-3p, hsa-miR-222-3p, hsa-miR-324-3p
